# NONHSAG014280

Organism: Homo sapiens
Source: miEAA, NPInter mature

microRNAs (11):
hsa-miR-378c, hsa-miR-378h, hsa-miR-1224-3p, hsa-miR-422a, hsa-miR-378a-5p, hsa-miR-378b, hsa-miR-378i, hsa-miR-1197, hsa-miR-378d, hsa-miR-378f, hsa-miR-378e
